Organism: Homo sapiens
Source: Human Phenotype Ontology gene annotations

Genes with this phenotype in their diseases (3):
- SERPINA1 (serpin family A member 1): alpha 1-antitrypsin deficiency (OMIM:613490, 1/1)
- MED12 (mediator complex subunit 12): cholestasis-pigmentary retinopathy-cleft palate syndrome (OMIM:301068, 1/4)
- POT1 (protection of telomeres 1): pulmonary fibrosis and/or bone marrow failure syndrome, telomere-related, 8 (OMIM:620367, 1/1)

Phenotype: Gastric varix
Extreme dilation of the submucusoal veins in the stomach.
Identifier: HP:0030169
Parent terms: is a Abnormal stomach morphology
